Organism: Saccharomyces cerevisiae S288C
Source: Alliance of Genome Resources disease annotations
Evidence codes: IEA electronic annotation

Associated genes (1):
- RPL3 (60S ribosomal protein uL3 RPL3): implicated via orthology, IEA based on RPL3L (Hsa)

Disease: dilated cardiomyopathy 2D
A dilated cardiomyopathy that is characterized by neonatal onset of severe cardiomyopathy, with rapid progression to cardiac decompensation and death unless the patient undergoes heart transplantation and that has material basis in homozygous or compound heterozygous mutation in the RPL3L gene on chromosome 16p13.
Identifier: DOID:0081160
Synonyms: CMD2D
Parent terms: is a autosomal recessive disease; is a dilated cardiomyopathy
